# regulation of skeletal muscle acetylcholine-gated channel clustering

Organism: Gallus gallus
Source: Gene Ontology annotations
Aspect: biological process
Evidence codes: IEA electronic annotation

Any process that modulates the frequency, rate or extent of skeletal muscle acetylcholine-gated channel clustering.

Genes annotated directly (1):
- FZD9 (frizzled class receptor 9): involved in, IEA

Further genes annotated to more specific terms (5):
- MUSK (muscle associated receptor tyrosine kinase)
- LAMB1 (laminin subunit beta 1)
- LRP4 (LDL receptor related protein 4)
- MESDC2 (mesoderm development candidate 2)
- LAMA1 (laminin subunit alpha 1)

Identifier: GO:1904393
Synonyms: regulation of skeletal muscle AChR clustering; regulation of skeletal muscle nicotinic acetylcholine receptor clustering
Parent terms: is a regulation of receptor clustering
Regulates: regulates skeletal muscle acetylcholine-gated channel clustering
Child terms with annotated genes: negative regulation of skeletal muscle acetylcholine-gated channel clustering (1); positive regulation of skeletal muscle acetylcholine-gated channel clustering (5)
